Blastocladiella emersonii: curated Gene Ontology annotations
Source: UniProt-GOA
Evidence codes: ISS sequence or structural similarity

metalloendopeptidase activity (molecular function, GO:0004222)
- MPP1 (Mitochondrial-processing peptidase subunit beta): enables, ISS

signal peptidase activity (molecular function, GO:0009003)
- MPP1: enables, ISS

mitochondrial matrix (cellular component, GO:0005759)
- MPP1: located in, ISS
